Gene list: regulation of tooth mineralization
Species: Homo sapiens
Database: Harmonizome dataset GO Biological Process Annotations 2015
Description: Any process that modulates the frequency, rate or extent of tooth mineralization, the deposition of calcium salts in tooth structures. (Gene Ontology, GO_0070170)
Link: http://amigo.geneontology.org/amigo/term/GO:0070170
Set type: biological process

Genes (7):
- DICER1 (dicer 1, ribonuclease III)
- WNT6 (Wnt family member 6)
- ASPN (asporin)
- MMP20 (matrix metallopeptidase 20)
- AMELX (amelogenin X-linked)
- BCOR (BCL6 corepressor)
- TFAP2A (transcription factor AP-2 alpha)
